Transcription factor: ZNF556 (zinc finger protein 556)
Species: Homo sapiens
Database: ChEA3 tissue library, lung
Content: genes co-expressed with the factor in samples of this tissue

Co-expressed genes (300):
ZNF383, MRPS17P1, TCF23, EFCAB12, SLC28A2, KIF6, C5AR2, NANOG, SLC24A4, ZNF793, PEX26, ZNF8, OR7D2, RPS6KA5, CA5A, GPR137C, ZNF382, ZNF844, C15orf40, RP11-307A17.2, ANKRD30B, TRIM73, C4orf36, ZKSCAN3, RP1L1,
MCF2L2, RP11-192H23.4, GSTO2, MGAT4C, SLC35E3, AP1M1, C3orf70, FAM221A, TCEANC2, ZNF850, NIBAN3, DDX25, FBXO48, RP11-10O17.1, ZNF667, NPFFR1, KLHL33, CRYBB2P1, CTC-281F24.3, KIR3DX1, A1BG, EYS, ZNF891, CYB5R5, HEMK1,
METTL21A, ZNF519, PCDHA4, HINFP, TAF8, RGMA, CFAP92, NKAP, ZNF665, LRRC57, PKD1L2, MED9, GYG2P1, INO80C, ADCY2, LRRTM4, KCNB1, HERC2P8, ZNF445, DACT3, RP1-76C18.1, TBC1D32, ZNF506, CCDC122, HERC2P5,
BBS5, RAD51D, ZBTB8B, XKR9, DPY19L2P2, RP11-153M7.3, CATSPERG, RP11-308D16.2, CHST12, RASGRP3, MTO1, RILPL2, AC008132.13, ACOT11, MMS22L, LDHAL6CP, GADL1, RDH16, TYRO3, CEP43, OPRM1, GNRHR2, CCDC30, RP11-74M13.4, ZNF788P,
GSG1, ALG11, RP5-1000K24.2, AL023806.1, L2HGDH, TSPAN10, TMEM182, PGM5P2, OR4A14P, MYLK3, CACNG8, UNC80, REXO1L1P, HTN1, ASB3, ZNF562, SLC38A9, DNAL1, GALR1, ZNF670-ZNF695, MTRFR, NOX5, YIPF4, ZNF674, GLIPR1L2,
WTIP, TTC7B, CCDC125, TMEM212, FRRS1L, RASEF, GOLGA8R, C2orf81, FEM1A, IGHVII-30-43, CYSLTR1, MS4A4E, SHISA9, ZC3H11D, CES3, AC008072.1, XKR4, MROH7, ORAI2, SLCO1A2, ADAMTSL3, UTS2B, DUX4L26, CHRNA7, GABPB2,
RP11-402K9.1, CT476828.20, ZNF493, SHC4, TSSC2, SULT1B1, GTF2IP13, HAMP, ZNF835, ZNF471, TCAF2, ACBD7, CCDC90B, LINC02898, C4BPB, MYO15A, GABRG3, LYRM7, LCLAT1, CYB5R4, ANKLE1, ZSCAN30, TCTN1, HELB, EFCAB3,
TSLIG3C, PARP15, RP11-536C10.3, CYP3A5, ASPA, CYB561A3, PDE6A, NEGR1, FAM228B, ZNF527, TBC1D8B, CFAP69, PACRGL, POTEC, ADGRD2, ABHD12B, CT476828.21, CT476828.5, SFXN2, ACSM2A, SCAND2P, SLC51A, SPINK9, NXNL2, TPTE2P2,
STK33, EPPIN, APOL4, SLC25A45, ZNF99, ATP10B, CHAF1B, ABRAXAS1, KCNK6, PDE12, FAM47E, KPNA5, ORC4, OPHN1, TMEM45A, C2CD3, DUX4L19, HTRA4, GRIN2B, CECR7, TMEM192, TRUB2, KIAA1328, CFAP54, NME7,
RP11-526A4.1, CNKSR3, CDH8, ATP6V0A2, AC008565.1, SERPINA10, NUGGC, SLC22A25, BLOC1S6, PLA2G4D, CFAP97D1, ATXN3, ZNF713, CCDC169, SCART1, HYKK, DRAXIN, FTO, MAB21L3, ERVW-1, NOS1, ABCA9, SPIB, SLC9A4, IGFL4,
SLC14A2, FGF13, KIAA2012, PSPN, MYORG, SPP2, MIPOL1, CACNB4, WDPCP, ST8SIA1, SLC27A5, AP002962.1, PLEKHD1, KIN, ZBTB8A, FOXD4L5, SLC1A6, LRRC2, REDIC1, CLN5, SRD5A1, UNC13C, HTN3, RP11-111M22.2, GPALPP1,
UGT8, PGPEP1, DDX19A, SPATA6L, ACSM2B, ATP9B, FSIP2, ANKRD20A8P, ABCC9, DRC8, OR7E94P, ZNF200, OPRD1, FAM241A, FAM153B, SLC16A10, CHP2, TOGARAM2, STRC, ZNF273, TPH2, STK3, ICA1L, ABCC12, RP11-586D19.1
